# hsa-miR-466

Organism: Homo sapiens
Source: Harmonizome dataset TargetScan Predicted Conserved microRNA Targets
Set type: microRNA
Association: target gene-microRNA associations predicted using conserved miRNA seed sequences
Measurement: association by computational motif search

microRNA 466. microRNAs (miRNAs) are short (20-24 nt) non-coding RNAs that are involved in post-transcriptional regulation of gene expression in multicellular organisms by affecting both the stability and translation of mRNAs. miRNAs are transcribed by RNA polymerase II as part of capped and polyadenylated primary transcripts (pri-miRNAs) that can be either protein-coding or non-coding. The primary transcript is cleaved by the Drosha ribonuclease III enzyme to produce an approximately 70-nt stem-loop precursor miRNA (pre-miRNA), which is further cleaved by the cytoplasmic Dicer ribonuclease to generate the mature miRNA and antisense miRNA star (miRNA*) products. The mature miRNA is incorporated into a RNA-induced silencing complex (RISC), which recognizes target mRNAs through imperfect base pairing with the miRNA and most commonly results in translational inhibition or destabilization of the target mRNA. The RefSeq represents the predicted microRNA stem-loop. [provided by RefSeq, Sep 2009] (NCBI Entrez Gene Database, 100423038)

Genes (682):
ADAMTS17, ARNT2, KCNMB2, MGAM, ATF2, SLC4A10, PEX5, ADAMTS18, NPAS2, METAP1, EIF2AK4, SMC6, PKD2, GPR107, PCDH18, BRIX1, ANKRD11, CCDC120, GUCY1B1, GRM3, KIT, ACAT2, FAXC, VIP, SCD5,
SOX21, VAMP2, TMPRSS15, EPB41L5, PWWP2A, NR3C1, PSIP1, ARHGAP23, KLHL3, DZANK1, GRID1, ARX, HNRNPA1, IRS1, PGAP1, DLL4, STYK1, HYCC2, MCU, GCLM, KIF3B, BTAF1, RBAK, MARCHF6, KLHL14,
SGK2, FUT9, KCNQ3, GLI3, ANKS1B, MSL1, LGI1, NUBPL, C9orf72, CCNL1, RPS6KA3, PCF11, FUBP3, GORAB, PPFIA2, INPP5B, PTGDR, B3GNT1, ORC3, SMAP2, LRRTM4, SEMA6D, USP9X, AMN1, TFAP2B,
AFDN, FOXJ3, TEX36, GSG1L, ZMAT4, GIPC2, BAHCC1, ANP32E, HDLBP, SLC23A2, VAPB, YWHAE, CEP97, AFF4, ID4, GCFC2, SLC5A1, KDM6A, UBR1, TMED7, KHDRBS1, TSHZ1, VAV3, KLHDC1, YWHAB,
ZNF207, SYBU, MAML2, SLC6A1, ENAH, ATAD2, YEATS2, BHLHE22, PAIP1, RNF44, ARHGAP20, JAKMIP1, DLX5, DIRAS2, SNAP23, ESRRG, BMX, AEBP2, COL4A1, RICTOR, ENPP1, AZIN1, ERP44, PTCH1, CHAMP1,
GRHL3, REV3L, PARG, NOVA1, BRWD1, U2SURP, TAF8, ARMC8, PTPN9, KLHL28, HIPK2, CASQ2, HABP4, BMPER, DCUN1D4, CYP19A1, CHMP2B, FAM43A, RALGAPA1, PUM1, COL1A1, TNRC6B, WBP1L, C1orf21, PNRC1,
NET1, LCOR, NPR3, PHF13, INO80D, PCBP2, SLC7A14, PDIK1L, BTBD3, TFAP2A, THBS2, OLIG2, TET3, TMEM237, SMAD7, CNOT2, CGGBP1, SNIP1, ERLEC1, PDGFRA, SDC2, DOCK10, CASZ1, ARHGAP21, SYNJ1,
UBTF, ASCL1, GPR173, KITLG, SLBP, ERRFI1, WDR45B, ATP6V1C1, LRP4, ZSWIM6, CDKL2, ST6GAL2, RORB, HOXD3, BEND6, JADE1, PTGS2, ARHGAP24, CDK5R1, UBQLN2, MEX3B, SAT1, RFFL, BAZ2B, NXPH2,
TBC1D12, HEXIM1, DOCK4, NFIX, RNF126, PRKCE, KIF26A, HSPE1-MOB4, MOB4, SIX3, DAPK1, PKP1, CYCS, TRAK1, RBFOX1, IL17C, TOPORS, RNF138, RAB6B, GABRB3, SHC3, ANK2, FOXG1, UBTD2, SORL1,
NRF1, C5orf24, CELF1, ARHGEF7, SERP1, MYRIP, RANBP9, ZDHHC9, VGLL3, RAP1B, FOXA2, DENR, GRIA2, H3-3B, SPIN1, DCAF10, TCF7L2, PAN3, LEMD3, HDGFL3, BAG4, MEX3C, GPD1L, RBFOX2, BBX,
TRAPPC2, ICOS, TBC1D15, TBC1D20, CPEB2, BCL11B, BCL2L2, RUNX2, RBM12, ZBTB44, COPS2, STK35, GABRB2, COL4A5, CEP85L, UNKL, DACT1, EPHA5, CSRNP3, RFX2, ADAMTS19, HMGXB4, HYCC1, CACNB4, MEF2C,
CEP70, FIGNL2, MGAT4A, ZNF644, IKZF2, KHDRBS2, AGFG1, CDH2, DCX, PCSK2, CRLF3, FAT4, PEAK1, TMED10, CPSF7, DENND5B, PAFAH1B1, SMARCA1, TMCC1, ZNF469, EFNB1, SYT1, UTY, ZNF706, EDA,
DIAPH2, LHX6, ANTXR1, PDS5A, TBL1XR1, JAG2, SPRED2, FAM53B, MPDZ, KDM2A, ANKRD40, USP8, KLF15, PPM1D, SPMIP4, CYB561, BMP3, OCIAD1, CCNQ, WAC, PRRG1, NDST1, DIP2B, OTULINL, GRM4,
COG5, SEL1L, LDLRAD3, SMAD2, PODXL, SORT1, CPSF6, ZIC1, LHFPL3, MID2, PDE10A, PSD3, SNX13, RGMB, NCKIPSD, MARCHF1, SLC8A1, S100PBP, TLX1, FBXO11, PROK2, GRHL1, UBE2K, CSNK1E, CDK17,
MICAL3, NAB1, BTRC, UNC5C, GRIK2, HMX2, CLCN4, SAP30L, DVL1, EGFLAM, RNF216, NKX3-2, MAML1, WASF3, DLG2, ANXA7, GLG1, PHC3, NUCKS1, COL5A1, ZCCHC24, SOCS6, TMEM185A, SLC25A36, TGFB2,
TBC1D10A, C6orf136, SRGAP2, RBMS1, IKZF4, LCORL, ERG28, TENM4, PIP4P1, UBE2D3, RLF, TBC1D22B, LIMK1, RDH10, SAP18, TBX2, KCNIP4, FBXO45, NTNG1, SKP1, TCOF1, ZMIZ1, HCN4, ELMOD1, FOXF1,
TRIM2, STAT5A, PCBP1, CSNK1D, UCK2, WDR26, DNAJC5, GAREM1, HMGB1, RPRD1B, ZBTB46, PPP1R8, PHLDA1, UBE2Q1, CBLL1, MOSPD1, NEDD4L, ISL1, ANKRD45, WDR43, LHFPL2, CRKL, GPBP1, ZNF148, EYA4,
TRIM33, SP4, DYNLL2, FERMT2, HDAC5, NF1, SLC71A2, ADGRL2, PLCB4, FUT8, FRMD4A, TP53INP2, GTF2I, MAST2, YWHAQ, PPM1A, GOLGA2, ROBO2, HNRNPA2B1, KDM5C, ROR2, RAB1A, MAP3K8, PLAA, MIPOL1,
MECOM, CDYL2, RTL5, SAMD4A, NUS1, SHISA9, MAGT1, VSX2, CRH, TMEM108, MLLT3, HMGN5, SRSF1, VIPR2, PPP1R16B, MPZL1, FZD1, TMEM170B, CLSTN1, PI15, DHX38, DLGAP4, NAMPT, RYBP, AZI2,
SESTD1, ACSL3, APLN, GABRA1, LRRTM2, NSG1, PTEN, KRIT1, ETV1, PUM2, TRPC5, TSHZ3, CELSR3, ZNF598, ZC3H6, SLC4A11, ERBB3, SMARCA5, IVNS1ABP, EIF4E, PCMT1, LRAT, PPP1CB, UBL3, ADNP,
HECTD4, TSC22D2, GNG4, SLC7A11, LRRC59, ZZZ3, PURA, PAM, ADCY9, PPM1H, AAK1, SLC6A15, LYPD6, BCLAF3, KLF12, AGAP3, PHIP, WNT1, TMEM64, CPNE4, AKIRIN2, NEBL, DEK, BOC, CTDSP1,
SHB, FAR1, NPNT, ARHGAP11A, RTF1, ZNF652, ELF2, ARID4A, ARID2, CAPN3, UBE2D2, PJA2, ZRANB1, SLC12A2, PRUNE1, SLC38A4, KCMF1, NTM, PCGF3, PTBP2, AFF3, TRA2B, NLK, EIF4H, SGIP1,
MBNL2, TOX, RAB31, RALGPS1, GOLM2, APPBP2, RALBP1, ANK3, PLAGL1, KPNA6, APC, NAP1L5, HELZ, ZNRF3, FMNL2, SET, SLF2, CTTNBP2NL, IGF1R, TEAD1, BLOC1S5, LRCH2, FBXO28, ERMN, HOXD9,
FZR1, PAX7, TENT4B, SATB2, DPYSL2, RAB6A, RLIM, PTP4A1, CADM2, RIMKLA, MEGF10, HIPK1, PRKAA2, NCOA4, CLSPN, PACSIN1, GLIS3, LOXL2, TRIP10, IRF1, ADCYAP1, IPO5, PIP4K2B, ARB2A, SMCHD1,
RAB2A, QKI, SIN3A, PIK3C2B, NKAPD1, TLCD4, SYNRG, ZC3H12C, BNC2, RBBP4, ARHGEF6, FZD4, NR1D2, COL19A1, GPATCH8, DSC3, KLHL24, TLN2, RUNX1T1, CCDC6, MED12L, TAF2, SCUBE3, SOX6, TNRC6C,
ZNF507, MTDH, SCAI, TNPO1, JDP2, SLC38A1, LINC02898, RORA, LSAMP, PPM1E, VPS53, WSCD1, SLITRK4, UBXN7, FOXN3, CELF2, LPGAT1, UBN2, NR2C2, LIN54, ZNF436, MLLT6, VTI1A, ATP2B2, TIMP3,
POU2F1, MAF, CUX1, NUFIP2, LIN28A, PKIA, FOXP1, MCTP2, ULK2, SP1, SEC14L5, CREBZF, SETD7, RAB3B, ZMAT3, MTF1, TNS1, CNOT6L, PDE5A, ZFAND5, TANC2, AMER1, LUZP1, SHANK2, NAPEPLD,
CXADR, PRP4K, RMND5A, ZFTA, YOD1, GRIK3, DNAL1

Link: http://www.targetscan.org/cgi-bin/targetscan/vert_70/targetscan.cgi?mirg=hsa-miR-466
